Organism: Rattus norvegicus
Source: miEAA, GO Annotations indirect mature

microRNAs (1):
- rno-miR-34a-5p

microRNA set: negative regulation of guanyl-nucleotide exchange factor activity (GO:1905098)
